# GO0042273 ribosomal large subunit biogenesis

Organism: Homo sapiens
Source: miEAA, miRWalk GO mature

microRNAs (38):
hsa-let-7a-5p, hsa-let-7b-5p, hsa-let-7c-5p, hsa-let-7e-5p, hsa-miR-100-5p, hsa-miR-106b-5p, hsa-miR-124-3p, hsa-miR-1247-5p, hsa-miR-125a-5p, hsa-miR-125b-5p, hsa-miR-1301-3p, hsa-miR-132-3p, hsa-miR-16-5p, hsa-miR-17-5p, hsa-miR-181a-5p, hsa-miR-182-5p, hsa-miR-186-5p, hsa-miR-18a-3p, hsa-miR-193a-5p, hsa-miR-193b-3p, hsa-miR-22-3p, hsa-miR-24-3p, hsa-miR-25-3p, hsa-miR-30a-5p, hsa-miR-324-3p,
hsa-miR-328-3p, hsa-miR-342-3p, hsa-miR-423-3p, hsa-miR-484, hsa-miR-505-5p, hsa-miR-590-3p, hsa-miR-615-3p, hsa-miR-652-3p, hsa-miR-766-3p, hsa-miR-769-5p, hsa-miR-92a-3p, hsa-miR-93-3p, hsa-miR-935
